Set: neuroblastoma
Species: Homo sapiens
Database: Harmonizome dataset GAD Gene-Disease Associations
Description: A neuroblastic tumor characterized by the presence of neuroblastic cells, the absence of ganglion cells, and the absence of a prominent Schwannian stroma formation.. A common neoplasm of early childhood arising from neural crest cells in the sympathetic nervous system, and characterized by diverse clinical behavior, ranging from spontaneous remission to rapid metastatic progression and death. This tumor is the most common intraabdominal malignancy of childhood, but it may also arise from thorax, neck, or rarely occur in the central nervous system. Histologic features include uniform round cells with hyperchromatic nuclei arranged in nests and separated by fibrovascular septa. Neuroblastomas may be associated with the opsoclonus-myoclonus syndrome. (From DeVita et al., Cancer: Principles and Practice of Oncology, 5th ed, pp2099-2101; Curr Opin Oncol 1998 Jan;10(1):43-51)|A common neoplasm of early childhood arising from neural crest cells in the sympathetic nervous system, and characterized by diverse clinical behavior, ranging from spontaneous remission to rapid metastatic progression and death. This tumor is the most common intraabdominal malignancy of childhood, but it may also arise from thorax, neck, or rarely occur in the central nervous system. Histologic features include uniform round cells with hyperchromatic nuclei arranged in nests and separated by fibrovascular septa. Neuroblastomas may be associated with the opsoclonus-myoclonus syndrome (MeSH). (Experimental Factor Ontology, EFO_0000621)
Set type: disease
Association: gene-disease associations curated from genetic association studies
Measurement: genetic association by data aggregation from genome-wide association and other genetic association studies

Genes (121):
- ABCA12 (ATP binding cassette subfamily A member 12)
- AIP (AHR interacting HSP90 co-chaperone)
- ALDH1A1 (aldehyde dehydrogenase 1 family member A1)
- ANK2 (ankyrin 2)
- ARHGAP26 (Rho GTPase activating protein 26)
- ATF6 (activating transcription factor 6)
- BARD1 (BRCA1 associated RING domain 1)
- C1orf94 (chromosome 1 open reading frame 94)
- CABP4 (calcium binding protein 4)
- CALCOCO2 (calcium binding and coiled-coil domain 2)
- CBLN4 (cerebellin 4 precursor)
- CPZ (carboxypeptidase Z)
- DARS1 (aspartyl-tRNA synthetase 1)
- DDAH1 (dimethylarginine dimethylaminohydrolase 1)
- DDX4 (DEAD-box helicase 4)
- DGKI (diacylglycerol kinase iota)
- DLGAP1 (DLG associated protein 1)
- DNAH7 (dynein axonemal heavy chain 7)
- DRD1 (dopamine receptor D1)
- DUSP12 (dual specificity phosphatase 12)
- EHBP1 (EH domain binding protein 1)
- EPHA3 (EPH receptor A3)
- EXT1 (exostosin glycosyltransferase 1)
- FAM114A1 (family with sequence similarity 114 member A1)
- FCGR2A (Fc gamma receptor IIa)
- FCGR3A (Fc gamma receptor IIIa)
- FCRLA (Fc receptor like A)
- GLCCI1 (glucocorticoid induced 1)
- GRB2 (growth factor receptor bound protein 2)
- GSTM1 (glutathione S-transferase mu 1)
- HACE1 (HECT domain and ankyrin repeat containing E3 ubiquitin protein ligase 1)
- HKDC1 (hexokinase domain containing 1)
- HLA-A (major histocompatibility complex, class I, A)
- HLA-B (major histocompatibility complex, class I, B)
- HLA-C (major histocompatibility complex, class I, C)
- HSD17B12 (hydroxysteroid 17-beta dehydrogenase 12)
- IKZF1 (IKAROS family zinc finger 1)
- IL6 (interleukin 6)
- IRF4 (interferon regulatory factor 4)
- JARID2 (jumonji and AT-rich interaction domain containing 2)
- KCNK10 (potassium two pore domain channel subfamily K member 10)
- KCTD10 (potassium channel tetramerization domain containing 10)
- KIAA2013 (KIAA2013)
- KIR2DL1 (killer cell immunoglobulin like receptor, two Ig domains and long cytoplasmic tail 1)
- KIR2DL2 (killer cell immunoglobulin like receptor, two Ig domains and long cytoplasmic tail 2)
- KIR2DL3 (killer cell immunoglobulin like receptor, two Ig domains and long cytoplasmic tail 3)
- KIR2DS1 (killer cell immunoglobulin like receptor, two Ig domains and short cytoplasmic tail 1)
- KIR2DS2 (killer cell immunoglobulin like receptor, two Ig domains and short cytoplasmic tail 2)
- KIR2DS3 (killer cell immunoglobulin like receptor, two Ig domains and short cytoplasmic tail 3)
- KIR2DS4 (killer cell immunoglobulin like receptor, two Ig domains and short cytoplasmic tail 4 (gene/pseudogene))
- KIR2DS5 (killer cell immunoglobulin like receptor, two Ig domains and short cytoplasmic tail 5)
- KIR3DL1 (killer cell immunoglobulin like receptor, three Ig domains and long cytoplasmic tail 1)
- KIR3DS1 (killer cell immunoglobulin like receptor, three Ig domains and short cytoplasmic tail 1)
- LCT (lactase)
- LIN28B (lin-28 RNA binding posttranscriptional regulator B)
- LMO1 (LIM domain only 1)
- LMO2 (LIM domain only 2)
- LMO3 (LIM domain only 3)
- LMO4 (LIM domain only 4)
- LRP1B (LDL receptor related protein 1B)
- LRRC69 (leucine rich repeat containing 69)
- MAMDC2 (MAM domain containing 2)
- MDM2 (MDM2 proto-oncogene)
- MED12L (mediator complex subunit 12L)
- MED13L (mediator complex subunit 13L)
- MICB (MHC class I polypeptide-related sequence B)
- MICU3 (mitochondrial calcium uptake 3)
- MMAB (metabolism of cobalamin associated B)
- MORC3 (MORC family CW-type zinc finger 3)
- MSRA (methionine sulfoxide reductase A)
- MVK (mevalonate kinase)
- NAT1 (N-acetyltransferase 1)
- NKAIN3 (sodium/potassium transporting ATPase interacting 3)
- NR5A2 (nuclear receptor subfamily 5 group A member 2)
- NRSN1 (neurensin 1)
- NTRK1 (neurotrophic receptor tyrosine kinase 1)
- NUP153 (nucleoporin 153)
- NXPH1 (neurexophilin 1)
- NXPH2 (neurexophilin 2)
- P2RY12 (purinergic receptor P2Y12)
- P2RY2 (purinergic receptor P2Y2)
- PEX14 (peroxisomal biogenesis factor 14)
- PHOX2B (paired like homeobox 2B)
- PLSCR3 (phospholipid scramblase 3)
- PNLIP (pancreatic lipase)
- PRDM5 (PR/SET domain 5)
- PTPN3 (protein tyrosine phosphatase non-receptor type 3)
- R3HDM1 (R3H domain containing 1)
- RALYL (RALY RNA binding protein like)
- RAPGEF5 (Rap guanine nucleotide exchange factor 5)
- RPRD2 (regulation of nuclear pre-mRNA domain containing 2)
- RSRC1 (arginine and serine rich coiled-coil 1)
- SACK1B (scaffolding CK1 anchoring protein B)
- SDK1 (sidekick cell adhesion molecule 1)
- SFTA3 (surfactant associated 3)
- SGCG (sarcoglycan gamma)
- SH3YL1 (SH3 and SYLF domain containing 1)
- SKIC2 (SKI2 subunit of superkiller complex)
- SLC22A4 (solute carrier family 22 member 4)
- SLC24A3 (solute carrier family 24 member 3)
- SLC38A9 (solute carrier family 38 member 9)
- SLC39A10 (solute carrier family 39 member 10)
- SLC67A1-AS (SLC67A1 antisense RNA)
- SNF8 (SNF8 subunit of ESCRT-II)
- SPHKAP (SPHK1 interactor, AKAP domain containing)
- SSTR2 (somatostatin receptor 2)
- STIM2 (stromal interaction molecule 2)
- STK4 (serine/threonine kinase 4)
- TBX5 (T-box transcription factor 5)
- TCF12 (transcription factor 12)
- TIAM1 (TIAM Rac1 associated GEF 1)
- TOX (thymocyte selection associated high mobility group box)
- TTLL6 (tubulin tyrosine ligase like 6)
- UBE3B (ubiquitin protein ligase E3B)
- UGT1A10 (UDP glucuronosyltransferase family 1 member A10)
- UGT1A6 (UDP glucuronosyltransferase family 1 member A6)
- UGT1A7 (UDP glucuronosyltransferase family 1 member A7)
- UGT1A8 (UDP glucuronosyltransferase family 1 member A8)
- UGT1A9 (UDP glucuronosyltransferase family 1 member A9)
- XPO4 (exportin 4)
- ZRANB3 (zinc finger RANBP2-type containing 3)
